Organism: Homo sapiens
Source: miEAA, miRPathDB GO Biological process mature

microRNAs (9):
hsa-miR-195-5p, hsa-miR-206, hsa-miR-212-3p, hsa-miR-29a-3p, hsa-miR-3648, hsa-miR-497-5p, hsa-miR-548ad-3p, hsa-miR-892b, hsa-miR-92a-3p

microRNA set: positive regulation of G2/M transition of mitotic cell cycle
